osmotic stress resistance: decreased (fructose)
Saccharomyces cerevisiae S288C, Saccharomyces Genome Database phenotype annotations

Parent terms: is a osmotic stress resistance: decreased

Genes whose perturbation gives this phenotype (1):
- TOR2 (phosphatidylinositol kinase-related protein kinase TOR2): null, classical genetics PMID:27019749
